Organism: Homo sapiens
Source: Harmonizome dataset GeneSigDB Published Gene Signatures
Set type: PubMedID
Association: gene-PubMedID associations by PubMedID of publication reporting gene signature
Measurement: association by data aggregation

Genes (31):
PTPN13, ANTXR1, HLA-DMA, SGCA, CDK6, YBX3, OLFM1, FNDC5, CTNNA1, PBX1, HLA-DQA1, FGFR4, TNNT2, GATM, MN1, NF2, CD99, SFRP1, TNNT1, MYO1B, MLLT11, BIN1, CDH2, CAV1, FCGRT,
CRMP1, YAP1, RCVRN, HCLS1, KDSR, NME1

Gene set: 15013775-Table1
Study: PMID:15013775
Link: http://genesigdb.org/genesigdb/signaturedetail.jsp?signatureId=15013775-Table1
